Relations of Homo sapiens ATP2C2 in curated interaction databases, through Pathway Commons

ATP2C2 interacts with LMNA (IntAct/BioGRID) [PMID 30021884]; ORAI1 (IntAct) [PMID 20887894]; ZFP36L2 (BioGRID) [PMID 29449217].